Gene set: Negative Regulation of Peptidyl-Tyrosine Phosphorylation (GO:0050732)
Species: Homo sapiens
Database: Enrichr library GO Biological Process 2026
Set type: genes annotated to a Gene Ontology biological process
Resource: http://www.geneontology.org/

Genes (13):
- PTPN2 (protein tyrosine phosphatase non-receptor type 2)
- SAMSN1 (SAM domain, SH3 domain and nuclear localization signals 1)
- SRCIN1 (SRC kinase signaling inhibitor 1)
- IL7 (interleukin 7)
- PIBF1 (progesterone immunomodulatory binding factor 1)
- CADM4 (cell adhesion molecule 4)
- SFRP1 (secreted frizzled related protein 1)
- PARP14 (poly(ADP-ribose) polymerase family member 14)
- SFRP2 (secreted frizzled related protein 2)
- DMTN (dematin actin binding protein)
- PTK6 (protein tyrosine kinase 6)
- IL2RG (interleukin 2 receptor subunit gamma)
- IL7R (interleukin 7 receptor)
